# pleomorphic adenoma

Organism: Xenopus tropicalis
Source: Alliance of Genome Resources disease annotations
Evidence codes: IEA electronic annotation

A gastrointestinal system benign neoplasm that is a located in the salivary glands.

Associated genes (1):
- plag1 (PLAG1 zinc finger): implicated via orthology, IEA based on PLAG1 (Hsa)

Identifier: DOID:452
Synonyms: chondroid syringoma; chondroid syringomas; mixed salivary gland tumor; mixed tumor of the salivary gland; pleomorphic adenomas; pleomorphic salivary gland adenoma
Parent terms: is a gastrointestinal system benign neoplasm; is a adenoma; is a Salivary Gland Neoplasms; is a Complex and Mixed Neoplasms
